SFR1 (Homo sapiens): relations recorded in curated interaction databases

SFR1 interacts with ALOX12B (BioGRID) [PMID 33961781]; ALOXE3 (BioGRID) [PMID 33961781]; CDC5L (IntAct/BioGRID) [PMID 17043677, 31413325]; CEP70 (IntAct/BioGRID) [PMID 25416956]; CTSV (BioGRID) [PMID 33961781]; DTNBP1 (IntAct/BioGRID) [PMID 17043677]; ESR1 (BioGRID) [PMID 23874500]; EXOC1 (IntAct/BioGRID) [PMID 17043677, 31413325]; FBXO7 (BioGRID) [PMID 27503909]; GSDMA (BioGRID) [PMID 33961781]; HAL (BioGRID) [PMID 33961781]; HMBOX1 (IntAct/BioGRID) [PMID 25416956]; KLK7 (BioGRID) [PMID 33961781]; MNAT1 (BioGRID) [PMID 26344197]; MRFAP1L1 (IntAct/BioGRID) [PMID 25416956]; NDC80 (IntAct/BioGRID) [PMID 25416956]; NMI (IntAct/BioGRID) [PMID 25416956]; PLA2G4E (BioGRID) [PMID 33961781]; RAD51 (IntAct/BioGRID) [PMID 21252223]; RBP1 (BioGRID) [PMID 33961781]; RINT1 (IntAct/BioGRID) [PMID 25416956, 31515488]; RNASE7 (BioGRID) [PMID 33961781]; RNF40 (IntAct/BioGRID) [PMID 25416956, 33961781]; S100A2 (BioGRID) [PMID 33961781]; SDR9C7 (BioGRID) [PMID 33961781].
SFR1 interacts with SERPINA12 (BioGRID) [PMID 33961781]; SERPINB1 (BioGRID) [PMID 33961781]; SERPINB7 (BioGRID) [PMID 33961781]; SNRNP40 (BioGRID) [PMID 37689310]; SWI5 (IntAct/BioGRID) [PMID 21252223, 33961781]; TFIP11 (IntAct/BioGRID) [PMID 25416956, 31515488]; TGM1 (BioGRID) [PMID 33961781]; TRAF3IP1 (IntAct/BioGRID) [PMID 17043677, 31413325].
SFR1 is in a complex with SWI5 (IntAct) [PMID 14681455, 21252223, 32204793].